Structure: lineage NB5-6 primary interneuron
Species: Drosophila melanogaster
Database: Alliance of Genome Resources curated wild-type expression
Description: Any primary interneuron (FBbt:00052517) that develops from some neuroblast NB5-6 (FBbt:00001377).
Identifier: FBbt:00001503
Synonyms: 5-6I
Parent terms: is a NB5-6 lineage primary neuron; is a primary interneuron
Child terms with annotated genes: larval thoracic NB5-6 primary interneuron (23)

Genes expressed here (1):
- vg (vestigial): (embryonic stage 17, immunohistochemistry) PMID:18697219; (embryonic stage 16, immunohistochemistry) PMID:18697219; 1 more

Further genes annotated to more specific terms (23):
amon klu svp RapGAP1 Phm cas eya zfh1 sqz dac Mad nab FMRFa ap dimm Nplp1 Dop1R1 kn lbe Pal1 Lk6 grh Pal2
